Phenotype: Abnormal tibial metaphysis morphology
Species: Homo sapiens
Database: Human Phenotype Ontology gene annotations
Identifier: HP:0006491
Synonyms: Abnormality of the tibial metaphysis
Parent terms: is a Abnormal tibia morphology; is a Abnormal lower-limb metaphysis morphology
Child terms with annotated genes: Peg-like central prominence of distal tibial metaphyses (1)

Genes with this phenotype in their diseases (3):
- CHEK2 (checkpoint kinase 2): Osteosarcoma (ORPHA:668, frequent)
- RB1 (RB transcriptional corepressor 1): Osteosarcoma (ORPHA:668, frequent)
- TP53 (tumor protein p53): Osteosarcoma (ORPHA:668, frequent)

Further genes annotated to more specific terms (1):
- AIFM1 (apoptosis inducing factor mitochondria associated 1)
